# Large ribosomal subunit

Organism: Homo sapiens
Source: Harmonizome dataset CM4AI U2OS Cell Map Protein Localization Assemblies
Set type: biological term
Association: protein-biological term associations from integrated AP-MS interactions and IF imaging
Measurement: association by data aggregation

The larger of the two subunits of a ribosome. Two sites on the ribosomal large subunit are involved in translation, namely the aminoacyl site (A site) and peptidyl site (P site). (Gene Ontology, GO_0015934)

Genes (14):
- SERBP1 (SERPINE1 mRNA binding protein 1)
- RPL5 (ribosomal protein L5)
- RPL35 (ribosomal protein L35)
- LARP1 (La ribonucleoprotein 1, translational regulator)
- EIF4G1 (eukaryotic translation initiation factor 4 gamma 1)
- RPL10L (ribosomal protein L10 like)
- RPS8 (ribosomal protein S8)
- G3BP1 (G3BP stress granule assembly factor 1)
- RPL30 (ribosomal protein L30)
- MRPL13 (mitochondrial ribosomal protein L13)
- RPL14 (ribosomal protein L14)
- LARP4 (La ribonucleoprotein 4)
- RPS10 (ribosomal protein S10)
- NFU1 (NFU1 iron-sulfur cluster scaffold)
